KRTAP5-AS1
Homo sapiens, Enrichr library lncHUB lncRNA Co-Expression

Set type: genes whose expression correlates most with the named gene across public RNA-seq samples
Resource: https://amp.pharm.mssm.edu/lnchub/

Genes (100):
ABR, ACCSL, ADAP1, ADCK1, AJM1, ANKRD9, ATP10B, ATP2C2, ATP6V0C, AVL9, B3GNT3, BCL2L15, BRCC3, BTBD9, C11orf42, C2CD2L, C9orf152, CDH17, CDX1, CDX2, CNNM4, COX19, DBNDD1, DGKQ, DLG3,
DMTN, DUSP8, EFNA2, ENTPD6, EPCAM, EPHA10, EPS8L3, FAM120A2P, FAR2, FUT3, FUT5, GAK, GMDS, GNA11, GPR35, HAGHL, HS6ST3, ICA1, IQCE, KCNQ1, KRTAP5-1, KRTAP5-2, KRTAP5-4, LGI3, LLGL2,
LRRC31, MAPK8IP2, MAPK9, MISP, MNX1, MUC13, MYH14, MYO5B, MYO7B, NCR3LG1, NOS1AP, NOXO1, NSF, PCDH1, PDPK1, PIP5K1B, PLEKHA6, PLPP2, PPIP5K1, PRR15L, PRXL2B, RAB11FIP4, RAB19, RAB3A, RALGPS1,
REPIN1, RPS6KL1, SACK1E, SHROOM3, SLC37A1, SLC6A17, SPACA4, SPATA2, SPIRE2, SRMS, ST14, SYNGR3, TBC1D16, TBC1D24, TIMM10B, TJP3, TMC5, TMEM62, TMEM63A, TOX3, TPRN, TRAPPC9, TRIM3, VIL1, ZFPM1
